Organism: Homo sapiens
Source: miEAA, NPInter mature

microRNAs (3):
hsa-miR-1227-3p hsa-miR-324-3p hsa-miR-877-3p

microRNA set: CDC123
